Organism: Rattus norvegicus
Source: Rat Genome Database disease ontology annotations
Evidence codes: ISO sequence orthology; ISS sequence or structural similarity

Genes annotated directly (2):
- Abcc6 (ATP binding cassette subfamily C member 6): ISO from CTD PMID:25758222
- Enpp1 (ectonucleotide pyrophosphatase/phosphodiesterase 1): ISO from CTD; ISO from ClinVar PMID:10480624; ISO PMID:12881724; 4 more

Disease: arterial calcification of infancy
A vascular disease that is characterized by generalized calcification of the arterial internal elastic lamina, leading to rupture of the lamina and occlusive changes in the tunica intima with stenosis and decreased elasticity of the vessel wall.
Identifier: DOID:0050644
Synonyms: GACI; generalized arterial calcification in infancy; generalized arterial calcification, of infancy; idiopathic infantile arterial calcification; IIAC; infantile arteriosclerosis
Parent terms: is a artery disease; is a Vascular Calcification
Child terms with annotated genes: Generalized Arterial Calcification of Infancy, 2 (1); Generalized Arterial Calcification of Infancy, 1 (1)
